# developmental and epileptic encephalopathy 118

Organism: Homo sapiens
Source: Alliance of Genome Resources disease annotations
Evidence codes: IAGP association of genotype and phenotype

A developmental and epileptic encephalopathy that is characterized by early-onset refractory epilepsy, severe global developmental delay usually with absent speech, hypotonia evolving to spastic quadriparesis, nystagmus, cortical visual impairment, and hematologic abnormalities that has material basis in heterozygous mutation in the TMEM63B gene on chromosome 6p21.

Associated genes (1):
- TMEM63B (transmembrane protein 63B): implicated, IAGP

Identifier: DOID:0061176
Parent terms: is a autosomal dominant disease; is a developmental and epileptic encephalopathy
